sulfite transmembrane transport
Candida albicans SC5314, Gene Ontology annotations

The directed movement of sulfite into, out of or within a cell, or between cells, by means of some agent such as a transporter or pore.

Identifier: GO:0000316
Synonyms: sulphite transport
Parent terms: is a inorganic anion transport; is a transmembrane transport; is a sulfur compound transport
Aspect: biological process
Evidence codes: IBA biological aspect of ancestor

Genes annotated directly (2):
- CAALFM_C207580WA (uncharacterized protein): involved in, IBA
- SSU1 (Ssu1p): involved in, IBA
